Small Otic Vesicle MP:0004310
Mus musculus, Enrichr library MGI Mammalian Phenotype Level 4 2024

Set type: genes associated with a phenotype
Resource: http://www.informatics.jax.org/

Genes (14):
- Aldh1a2 (aldehyde dehydrogenase family 1, subfamily A2)
- Chd7 (chromodomain helicase DNA binding protein 7)
- Chrd (chordin)
- Eya1 (EYA transcriptional coactivator and phosphatase 1)
- Fgf3 (fibroblast growth factor 3)
- Fgfr2 (fibroblast growth factor receptor 2)
- Gata3 (GATA binding protein 3)
- Gbx2 (gastrulation brain homeobox 2)
- Hoxa1 (homeobox A1)
- Tbx1 (T-box 1)
- Lmo4 (LIM domain only 4)
- Ptch1 (patched 1)
- Rdh10 (retinol dehydrogenase 10 (all-trans))
- Tcof1 (treacle ribosome biogenesis factor 1)
